Set: abnormal cochlear hair cell physiology
Species: Mus musculus (genes given as human orthologs)
Database: Harmonizome dataset MPO Gene-Phenotype Associations
Description: any functional anomaly in processes pertinent to the integrated function of cochlear hair cells i.e. the sensory cells in the spiral organ which are in synaptic contact with sensory as well as efferent fibers of the cochlear (auditory) nerve (Mammalian Phenotype Ontology, MP_0004432)
Link: http://www.informatics.jax.org/searches/Phat.cgi?id=MP:0004432
Set type: phenotype
Association: gene-phenotype associations from phenotyping studies of knockout mice
Measurement: association by various assays depending on phenotype

Genes (29):
- ADGRV1 (adhesion G protein-coupled receptor V1)
- CHRNA10 (cholinergic receptor nicotinic alpha 10 subunit)
- ATP2B2 (ATPase plasma membrane Ca2+ transporting 2)
- CHD7 (chromodomain helicase DNA binding protein 7)
- CDH23 (cadherin related 23)
- OTOS (otospiralin)
- PAX8 (paired box 8)
- ESPN (espin)
- KCNQ4 (potassium voltage-gated channel subfamily Q member 4)
- USH1G (USH1 protein network component sans)
- HPN (hepsin)
- TECTA (tectorin alpha)
- CHRNA9 (cholinergic receptor nicotinic alpha 9 subunit)
- CACNA1D (calcium voltage-gated channel subunit alpha1 D)
- OTOF (otoferlin)
- SLC26A5 (solute carrier family 26 member 5)
- THRB (thyroid hormone receptor beta)
- SLC17A8 (solute carrier family 17 member 8)
- PDZD7 (PDZ domain containing 7)
- KCNMA1 (potassium calcium-activated channel subfamily M alpha 1)
- ALG10 (ALG10 alpha-1,2-glucosyltransferase)
- MYO7A (myosin VIIA)
- PSAP (prosaposin)
- STRC (stereocilin)
- CDKN2D (cyclin dependent kinase inhibitor 2D)
- CLRN1 (clarin 1)
- TRIOBP (TRIO and F-actin binding protein)
- TMC2 (transmembrane channel like 2)
- BSN (bassoon presynaptic cytomatrix protein)
